Gene set: PMC6015462-13195 2018 394 MOESM3 ESM.xlsx-MR GO Molecular function-Gene Ontology Molecular Function For Each MR Candidate NR3C2
Species: Homo sapiens
Database: Enrichr library Rummagene transcription factors
Study: PMC6015462
Set type: gene sets mined from supplementary tables of open-access papers
Resource: https://rummagene.com/

Genes (32):
- AEBP1 (AE binding protein 1)
- ATF2 (activating transcription factor 2)
- CNOT7 (CCR4-NOT transcription complex subunit 7)
- CSRNP2 (cysteine and serine rich nuclear protein 2)
- DEAF1 (DEAF1 transcription factor)
- FOXC2 (forkhead box C2)
- HIVEP2 (HIVEP zinc finger 2)
- HMG20A (high mobility group 20A)
- HNRNPAB (heterogeneous nuclear ribonucleoprotein A/B)
- HSF2 (heat shock transcription factor 2)
- KAT7 (lysine acetyltransferase 7)
- KDM1A (lysine demethylase 1A)
- MEF2A (myocyte enhancer factor 2A)
- MTA3 (metastasis associated 1 family member 3)
- NFE2L1 (NFE2 like bZIP transcription factor 1)
- PA2G4 (proliferation-associated 2G4)
- PHTF1 (putative homeodomain transcription factor 1)
- PRKN (parkin RBR E3 ubiquitin protein ligase)
- RREB1 (ras responsive element binding protein 1)
- SLC30A9 (solute carrier family 30 member 9)
- STAT1 (signal transducer and activator of transcription 1)
- SUPT4H1 (SPT4 homolog, DSIF elongation factor subunit)
- TAF6 (TATA-box binding protein associated factor 6)
- TAF7 (TATA-box binding protein associated factor 7)
- TP63 (tumor protein p63)
- TRIM28 (tripartite motif containing 28)
- TSC22D1 (TSC22 domain family member 1)
- YEATS4 (YEATS domain containing 4)
- YY1 (YY1 transcription factor)
- ZBTB18 (zinc finger and BTB domain containing 18)
- ZNF287 (zinc finger protein 287)
- ZNF483 (zinc finger protein 483)
